# respiratory electron transport chain (GO:0022904)

Organism: Caenorhabditis elegans
Source: WormEnrichr library Coexpression Predicted GO Biological Process 2018
Set type: genes predicted for the term from their co-expression with genes already linked to it

Genes (190):
gsnl-1, kat-1, Y82E9BR.3, mlc-1, ech-5, act-5, rps-14, timm-17B.1, immt-1, AC3.5, ubq-2, C45E5.1, atp-5, daf-31, rps-7, mans-2, apy-1, haao-1, swt-7, T27E9.2, rps-9, ndab-1, cyn-3, grd-5, F40A3.3,
R07E3.1, asg-1, csq-1, Y47G6A.19, rps-19, rps-15, prdx-6, strt-10, mrpl-16, dpy-11, R102.4, mrpl-11, nhx-2, cox-4, cri-3, pfn-3, daf-22, rps-10, ndua-7, mai-2, asb-2, tin-10, tpi-1, nduf-9, mrpl-47,
unc-27, hpo-8, sod-1, nduf-7, art-1, mrps-16, cuc-1, vha-4, got-1.2, sqt-2, ife-2, snr-5, lon-3, vha-20, gsto-1, mrps-12, C34C12.8, elo-2, gpd-2, cox-6A, asg-2, rpl-31, ndab-2, slc-25A10, dpm-1,
ucr-1, F09E5.3, romo-1, pgk-1, phb-1, cox-5A, gta-1, tin-9.1, aat-6, Y22D7AL.10, R07E4.3, tin-13, tni-3, rol-6, oatr-1, vha-17, cyc-1, mlc-2, sec-61.B, cex-2, C14B9.10, ldp-1, ndus-8, lon-8, C43E11.9,
bckd-1A, rps-27A, cyc-2.1, rpl-14, mrps-7, dlc-2, rpl-35, rps-5, fkb-2, rpl-22, aldo-1, Y32F6A.4, rpl-36, mppa-1, rpl-29, slc-36.2, T02H6.11, pyp-1, mrps-6, spl-1, pcp-3, nduf-6, mdh-2, pcp-4, let-754,
ech-7, tomm-20, hrg-4, vha-14, mup-2, mev-1, mrpl-39, rpl-11.2, F45H10.2, pfn-2, cept-1, Y47D3A.21, vha-16, rps-27, C18B2.5, sdha-1, rpl-23A.1, dhs-28, sod-2, ctsa-3.1, tnt-2, timm-23, sec-61.G, skr-3, F58F12.1,
har-1, dpyd-1, sqt-1, zipt-13, atp-3, cpz-2, tufm-1, dpy-8, cox-7C, aqp-7, zip-3, vha-1, sdhd-1, adt-2, W04C9.2, bckd-1B, alp-1, cox-5B, F56B3.11, rpl-26, haf-4, nduv-2, bas-1, cpr-5, wah-1,
isp-1, F37F2.2, mrps-18B, haf-9, mec-5, etfa-1, nspg-6, mrpl-55, rpl-34, Y116A8C.30, ddp-1, ndub-3, B0250.5, gas-1, mtss-1
